Transcription factor: EGR4 (early growth response 4)
Species: Homo sapiens
Database: ChEA3 tissue library, osteoblast
Content: genes co-expressed with the factor in samples of this tissue

Co-expressed genes (300):
CCDC70, MRPL22P1, OR6B1, FGFR3P1, RP11-513D4.3, AC017104.4, SSU72P6, CTD-2515C13.1, DUTP5, SPINK4, HSPA1A, OPN1MW2, PIK3R6, KRTAP9-12P, FOXJ1, KRT8P23, RP11-569G9.7, BRIX1P1, KRTAP4-2, PSKH2, RP11-21G20.4, DRC5, AC016831.5, AK4P6, OR4P1P,
RP11-1094M14.1, RP11-266I3.8, RP11-3J11.1, RP11-497J7.1, RP11-640A1.4, RPL39P33, HSPA6, IL1RN, HSPA7, RP11-410C4.1, NDUFAF4P2, CFHR2, RP11-349G13.2, AC055876.1, HSPA1B, RPS3AP15, AC009313.2, AC002075.3, CTB-161J7.1, CCL20, NAMPT, SLC26A9, GADD45G, RP11-160C18.4, RPL7L1P12,
EREG, MRPL42P2, CTC-260E6.2, SLC16A6, ARC, TMEM174, LL0YNC03-29C1.1, CXCL8, BMP2, CEBPE, CRYBA4, KRTAP13-2, ADAM18, CH507-9B2.1, DNAJB1, AC114814.2, RPL7P53, AC064853.3, GPR68, GML, KCNF1, SMOX, TMEM95, RP11-146F11.4, AKR1C1,
THBD, PRSS22, AC073465.2, LIF, CTD-2184D3.1, RP1-49C23.1, GJA8, DNM1P32, AC093698.1, TPSP2, SLC26A3, SPRY2, GSC2, DNAJA4, CALML3, NR0B1, GPR84, CTD-2195M15.1, CYMP, PDPN, DMRT3, DEDD2, LTA, AC093166.4, ATF1P1,
ZSCAN5C, UBC, RASD1, GPR15, CDKN1A, RPL23AP16, PAGE2B, IL38, ICOSLG, CHCHD2P8, EGLN3, GABARAPL3, ODF1, MMP12, CTB-79E8.3, RP11-404G16.2, DRGX, OR4D1, PTGS2, CH507-152C13.3, CTD-2105E13.6, HCG4P8, TSC22D1, TNFRSF1B, NMB,
ATF3, LLNLF-173C4.2, LORICRIN, BPIFB4, HSD11B2, OR7E122P, ATP1B2, CDH16, GPD1, RP3-522D1.2, RP11-133N21.12, RPL17P44, FGF6, EPO, OR5AU1, FTHL18P, RP4-725G10.4, NOC2LP2, ADCY8, RP11-29O6.2, RP11-810O3.2, EEF1A1P39, RP11-787D11.1, FRG2FP, LPL,
RP11-788A1.1, CCR1, SNIP1, ADAM30, PPP3R2, RLN3, BEGAIN, RP11-432M8.8, ACP3, CTRB2, AKR1B10, OPALIN, ZNF705D, RP11-140L24.3, PPP1R15A, OR7E117P, CACNA1G, PITPNC1, IL6, PGC, RP11-98D18.7, RP5-836E8.1, FOXQ1, CLCA1, RPS20P10,
C1orf116, RGS16, CH507-9B2.2, PREX1, SMIM2, TEX55, ITPRIP, NEUROG1, CCL1, AP001425.14, SRXN1, GAPDHP23, AC009014.3, LARP7P2, SLC25A6P4, GID4, CTRB1, DNAJA1, BICD1P1, RPS7P12, AF277315.13, CXCR4, RP6-159A1.2, TENT5C, RP11-561N12.5,
PROK2, NXF5, LONRF3, C19orf84, RP11-829H16.2, SYT4, TRIM16L, COPS8, CTD-2224J9.4, GS1-259H13.13, CXCL2, NUMB, BCL11B, FOSB, KRT32, CHGA, CDK5RAP2, BRD2, RPL21P13, NANOGP4, GPHB5, FAM47DP, RP11-11A9.1, IGSF22, AC007899.3,
CXCL3, KB-1125A3.10, FGL1, COXFA4L3, RRAD, SQOR, ADORA2BP1, GDNF, FAM90A15, NLRP6, VIM2P, RP11-644F5.15, RP4-612B18.1, NLRP2B, CD19, MTND6P18, AC006026.1, DACT2, SQSTM1, PGD, REXO1L12P, CNNM4, SEMA4C, SAXO2, PLA2G4C,
TDP2, GLA, BIRC3, AMIGO1, ZNF740, AC004066.2, AC073464.4, SPMIP9, AL121578.7, SALL4P5, AC007326.9, ABTB3, HMGB3P20, TNXA, NINJ1, BAG3, FAM90A17, RP11-778J16.2, AC011999.1, RP5-860F19.8, PHLDA1, CTD-2213F21.1, CCDC166, SIGLEC17P, RP11-536C10.1,
IQSEC3, LMOD2, CTSL, TIPARP, AMPD3, GARIN4, FER1L6, RP11-728D14.6, RP11-1053O12.1, SYNDIG1L, MTND3P4, TEX26, TTC24, IL24, KB-1410C5.1, WNT5A, JARID2, RP11-15P13.1, ASCL1, RP11-779O18.2, PPIL1P1, TREML3P, SUPT20HL1, RPL18P11, HSP90AB1
